# abnormal epidermal layer morphology

Organism: Mus musculus (genes given as human orthologs)
Source: Harmonizome dataset MPO Gene-Phenotype Associations
Set type: phenotype
Association: gene-phenotype associations from phenotyping studies of knockout mice
Measurement: association by various assays depending on phenotype

any structural anomaly of the superficial epithelial portion of the skin (Mammalian Phenotype Ontology, MP_0001216)

Genes (220):
ABCA12, ABCA4, ABHD5, ACP2, AHR, ALOX12B, ALOXE3, ASB1, ASL, ASS1, ATP2A2, ATR, B4GALT1, BCL11B, BDNF, BLMH, BRCA2, BRD4, C8orf44-SGK3, CASK, CASP14, CAV1, CBS, CD109, CD34,
CD44, CDC42, CDK11A, CDSN, CERS3, CHUK, CISD2, CLDN1, COL17A1, COL7A1, CREB3L1, CRH, CST6, CTSE, CTSV, CYLD, CYP26B1, CYP27B1, CYP7A1, DGAT1, DGAT2, DKC1, DOP1B, DSC1, DSG3,
DSG4, EBP, EDARADD, EGFR, ELOVL1, ELOVL3, ELOVL4, ERCC2, ERCC3, ERRFI1, ESR2, EVPL, FAS, FERMT1, FGF10, FGFR2, FLG, FOXN1, FOXP3, FREM1, FST, GAB1, GBA1, GJA1, GJB3,
GJB6, GLI3, GRHL1, GRHL3, GTF2IRD1, HBEGF, HELLS, HIRA, HOXA13, HR, IGF1R, IKBKG, IL17C, IL1RN, IL22, IL22RA1, IL36RN, ILK, IRF2, IRF6, ITGB2, ITGB4, ITGB5, ITPA, JAG2,
JUP, KDF1, KEAP1, KL, KLF4, KRT1, KRT10, KRT14, KRT16, KRT2, KRT5, KRT6B, KRT76, KRT9, LAMA3, LAMC2, LBR, LEP, LMNA, LORICRIN, LRIG1, MAP3K1, MAP3K11, MAPK8, MAPK9,
MIR205, MORF4L1, MPV17, MPZL3, MTA2, MYO6, NCOA6, NEU1, NFKBIA, NFKBIZ, NR1H2, NSDHL, NSUN2, OXR1, PAQR3, PBK, PDGFRA, PFN1, PKP3, PLCD1, PLCL1, PLEC, PLOD3, PORCN, POU2F3,
POU3F2, PPARA, PPARD, PPP1R13L, PRKCA, PRKCH, PRMT2, PRSS8, PSTPIP2, PTCH2, PTGES3, PTGS1, PTGS2, PTHLH, RABGEF1, RAF1, RAG1, RARG, RASSF9, RELA, RELB, RGN, RIPK4, ROCK1, RPGRIP1L,
RUNX2, RXRA, SAV1, SCD, SCG5, SFN, SGPP1, SHARPIN, SHH, SLC16A2, SLC27A4, SLC30A4, SLC9A1, SMN1, SNIP1, SOCS1, SOX21, SP6, SPINK5, ST14, STAT6, SUFU, SYNE2, TBK1, TBXT,
TGM1, TMC6, TMEM79, TMPO, TNFAIP3, TP63, TRAF3IP2, TRAF3IP3, TRPV3, TTC7A, TWIST2, UROS, VDR, WDR1, WDR37, XPA, XPC, ZDHHC13, ZDHHC21, ZMPSTE24

Link: http://www.informatics.jax.org/searches/Phat.cgi?id=MP:0001216
